Organism: Homo sapiens
Source: DGIdb

Targets (40):
- EML4 (EMAP like 4): JAX-CKB
- MMP9 (matrix metallopeptidase 9): CIViC
- TP53 (tumor protein p53): JAX-CKB
- ARID1A (AT-rich interaction domain 1A): JAX-CKB
- GC (GC vitamin D binding protein): PharmGKB
- CXCR4 (C-X-C motif chemokine receptor 4): PharmGKB
- VEGFA (vascular endothelial growth factor A): antibody, inhibitor; CIViC, ChEMBL, ClearityFoundationClinicalTrial, MyCancerGenome, TALC, TEND, TTD, TdgClinicalTrial
- CXCL8 (C-X-C motif chemokine ligand 8): PharmGKB
- CXCR2 (C-X-C motif chemokine receptor 2): PharmGKB
- EDN1 (endothelin 1): PharmGKB
- CD274 (CD274 molecule): JAX-CKB
- CCT3 (chaperonin containing TCP1 subunit 3): PharmGKB
- HSP90AB1 (heat shock protein 90 alpha family class B member 1): PharmGKB
- NF2 (NF2, moesin-ezrin-radixin like (MERLIN) tumor suppressor): CGI
- IDH1 (isocitrate dehydrogenase (NADP(+)) 1): JAX-CKB
- KRAS (KRas proto-oncogene, GTPase): CIViC
- EGFR (epidermal growth factor receptor): CIViC
- F2R (coagulation factor II thrombin receptor): NCI
- PRKCA (protein kinase C alpha): PharmGKB
- NF1 (neurofibromin 1): CGI
- PDGFRB (platelet derived growth factor receptor beta): PharmGKB
- PIK3CA (phosphatidylinositol-4,5-bisphosphate 3-kinase catalytic subunit alpha): JAX-CKB
- MGAT4A (alpha-1,3-mannosyl-glycoprotein 4-beta-N-acetylglucosaminyltransferase A): PharmGKB
- VEGFB (vascular endothelial growth factor B): inhibitor; ClearityFoundationClinicalTrial, PharmGKB
- FOXF1 (forkhead box F1): CIViC
- HOXC10 (homeobox C10): CIViC
- ALK (ALK receptor tyrosine kinase): JAX-CKB
- SHMT1 (serine hydroxymethyltransferase 1): PharmGKB
- VEGFC (vascular endothelial growth factor C): inhibitor; ClearityFoundationClinicalTrial, PharmGKB
- SLC19A1 (solute carrier family 19 member 1): PharmGKB
- MMP2 (matrix metallopeptidase 2): CIViC
- ANXA11 (annexin A11): PharmGKB
- THBS2 (thrombospondin 2): NCI
- RALBP1 (ralA binding protein 1): PharmGKB
- HRAS (HRas proto-oncogene, GTPase): NCI
- CSPG4 (chondroitin sulfate proteoglycan 4): PharmGKB
- KIT (KIT proto-oncogene, receptor tyrosine kinase): JAX-CKB
- BRAF (B-Raf proto-oncogene, serine/threonine kinase): CIViC, JAX-CKB
- VHL (von Hippel-Lindau tumor suppressor): CGI, JAX-CKB
- GGH (gamma-glutamyl hydrolase): PharmGKB

Compound: BEVACIZUMAB-AWWB
